Transcription factor: ALX4 (ALX homeobox 4)
Species: Homo sapiens
Database: ChEA3 tissue library, all tissues
Content: genes co-expressed with the factor in samples of this tissue

Co-expressed genes (300):
YY1P1, CTB-33G10.1, COL14A1, MTND3P22, ECEL1, TRIL, CACNA1G, LIPI, HMCN1, UGT3A2, COL26A1, DCHS1, FBN3, ADRA1D, TRMT9B, COL5A2, PRRX1, OR51I2, NFATC4, DRC11L, NYNRIN, WASH3P, TRMT2A, WRAP73, BOC,
B4GALNT4, CDCA3, COL8A2, TWIST1, FAT4, ADGRA2, FIGNL2, CNTFR, SERTM1, ROR2, TMEM9, SLC25A5P4, TSLIG3A, BP-2189O9.2, EMILIN3, MAST2, ADGRG2, COL25A1, SERTAD4, MTND2P29, NR2F1, AC073135.3, MDFI, RABIF, CSAG2,
PKN2, FUS, AC000041.8, MACROH2A2, EMILIN1, PIK3R2, IL11RA, RP11-333E13.2, GAS1, COL21A1, COL16A1, COL5A1, AC133965.1, SLC29A1, RARG, HOXD9, PRSS35, TMEM114, NUP37, CDON, ADAMTS7, CTA-313A17.2, TPMT, GRP, RP11-536P16.5,
KANK4, NELL2, FGF10, CDH11, TRGV3, SMO, NLGN2, RP11-755J8.1, PTH1R, KERA, COL1A2, TCF3, RBM45, ZBTB12, UBE2J2, BACE1, SLC4A11, HSPA12B, DKK2, STRA6, FZD1, COL3A1, ATP5MC1P6, TMEM100, OLFM2,
MGARP, HOXD10, PCOLCE, KIF26B, RBM11, HOOK1, NKD2, TMEM132C, P3H3, EBNA1BP2, MCM8, POM121C, AC009336.19, COL11A1, OLFML1, ABCB10P3, FGFR1, ABL1, GDF6, PTPRS, GLG1, VEGFD, EDNRA, KRABD3, FGD1,
MYOC, KIRREL1, FBXL19, COL4A3, AC006987.4, PTK7, TEAD2, TUBGCP2, TPTE2, LMX1B, NRDC, TEN1-CDK3, LMNB2, MEOX2, EFNB1, ASAP3, COL4A4, COL2A1, ILF3, HNRNPA1, FADS2, FZD2, ADAMTS10, C6orf136, FKBP10,
TEKT4, MXRA5, CDT1, XXYLT1, CHD3, CYP4F22, FAM27E3, EPHB4, RP4-603I14.3, MTND4P13, CDC45, AP000347.4, ESRRB, KHSRP, RP11-12A20.6, SCARF2, ATN1, SIN3B, MAB21L2, WASHC1, PTOV1, SKI, TBKBP1, SF3A2, CRLF1,
MLLT1, TTYH3, TNRC18, MNX1, FBXL7, MIGA2, CSAG3, CTB-50L17.10, INCENP, IGF2BP1, NDOR1, SHOX2, ARHGEF40, SAMD11, TAOK3, HMX1, PIP5K1B, MBD3, CNKSR3, PPIAL4E, HOXD13, FOXP4, OAF, NT5DC2, MTA1,
DDR2, RP11-22B23.1, EEF2, CAPRIN1, CHTF18, NGFR, CUL7, FOXC1, TARS2, POFUT2, MRC2, EPB41L2, ZBTB46, GLI2, OR2A4, HOXD11, RP13-16H11.9, CCND1, PCDH7, HOXD4, TENM4, ARHGEF25, HCFC1, LCNL1, BTBD2,
SNAPC4, ISYNA1, MEGF8, IGFBP2, SMARCA4, TRIM28, ZNF768, MDK, SVEP1, ESPL1, ZNF865, SLC35E2B, SYNGAP1, PRRC2A, BRD9P2, IGSF3, EHMT2, CPXM1, COLEC12, ACIN1, EP400, DVL2, KCTD15, LAMB1, NONO,
QPCTL, CPSF1, WIZ, EFS, ZNF703, PTBP1, INPPL1, ERF, XAB2, COL23A1, PLCG1, H1-10, FO538757.1, TSPAN11, RP11-374M1.10, AMOT, TSC2, STRN4, LLGL1, GPSM1, ARHGEF17, NID2, AC243756.1, CDH24, ANP32B,
CIT, TEAD3, RADIL, TRAV1-2, APBA3, DAPK1, GTF2H4, KHDRBS1, SIX5, LUC7L2, CNOT3, FAM186A, FSTL1, CBX2, VSIG10L, SPINDOC, AGAP9, CRABP2, LTBP4, ADGRL1, ALX3, KDSR, PRR12, POLE, RP11-395L14.17
